# CREB3L1 (cAMP responsive element binding protein 3 like 1)

Organism: Homo sapiens
Source: ChEA3 tissue library, osteoblast
Content: genes co-expressed with the factor in samples of this tissue

Co-expressed genes (300):
COL5A3, SNAI2, CDR2L, ZNF469, KCTD15, POLR3D, PRMT2IP, PJA1, LINC02693, OLFM2, SLC25A1P5, NOTCH3, SLC38A12, FGFRL1, RRBP1, GAREM2, SNAPC2, R3HDM4, EIF4G1, CDC42EP1, PLOD3, SLC7A1, YARS1, FSCN1, FHL3,
HNRNPCP1, PYCR1, ARCN1, ZBED4, FOXC2, HES1, C17orf100, CHSY3, WIZ, STK32B, JADE3, TPM4, CKAP4, TFCP2, SLC35A2, RP11-989E6.13, TGFB1I1, TAFA5, KMT5A, C11orf24, SPDYE15, ANKRD11, E2F3, RPSAP70, PKP1,
MEX3B, RNF4, COX10, TGFB1, ELN, NFATC2, B4GALT2, SERPINH1, JAG1, TAGLN, SLC25A15, RP11-343C2.11, EDA, RTL8B, HSPA8P4, NPRL3, SRM, FAM27E3, YWHAH, CARM1, H1-9P, WBP1LP2, ARSJ, WDR1, OSBPL6,
SLC1A4, NFYA, FCRLB, TUBB2A, DIP2C, SMAP2, KDELR2, SEZ6L, CEP41, PPRC1, CAP1, MSN, XYLT1, ABC13-47488600E17.1, MAMLD1, SEC24D, MOB3A, SRPRB, OSTF1, SLC1A5, NDEL1, AC112497.1, CTA-253N17.1, CDR1, KCTD5,
MAGED4, NPAS4, RSU1, MTMR2, POFUT1, TMEM268, GALNT2, HYOU1, GORASP2, ELOVL1, BZW1P2, TLN1, ZNF777, SLC27A4, GNPNAT1, NUDT10, H3P6, SCAMP2, NECTIN1, STT3A, LASP1, GNL3LP1, ZNF532, VASP, PIGW,
RIOX2, ACTN1, MAGED4B, SLC35C1, MYL9, ISG20L2, YIF1B, COL6A2, LPCAT4, BAIAP2, ARPC2, TIMM44, ADAMTS2, ERFE, EN1, BICD2, MAGED1, UBE3C, NCOA5, MPHOSPH10, PRAF2, FITM2, GNB1, RP11-529K1.3, FCRLA,
CTD-2367A17.1, RP11-466H18.1, GLIPR2, SCAMP3, EHD2, EMILIN2, RHOC, ALDH1A3, OTUD7A, KCNG1, AGK, CHAC1, MINAR1, PLPPR2, MORC2, CCNYL1, U47924.6, SRPRA, DERL1, BCL9, RP11-73M18.2, PREB, PMM2, NKIRAS2, CTC-756D1.1,
SH3PXD2B, ARPC5, TEX261, BET1L, ARHGAP1, NPTN, RNF216P1, SLAIN2, BX842568.2, ACTR2, CCDC92, ENTPD6, SRF, PDCD11, MED1, SPARC, P3H1, PCDHGC3, FKBP14, HIRA, CCNJL, CBL, SDC2, BEND3, ARL8A,
ARHGEF2, PPP1R18, SLC39A7, ST3GAL2, CD276, EDNRA, IL4R, PVR, CDYL2, GPAT4, PLBD1, TPD52L2, PCK2, CCDC9, FAM222A, MIER2, HSPA5, SPRYD3, STX2, GSPT2, SNTG2, ICMT, ACTA2, HEYL, COL6A1,
ARHGAP42, CCIN, PYGB, MICALL1, NACAD, TNPO3, GPC1, CD93, PUM3, YIF1A, MTHFD2, NLN, PPM1AP1, SRSF9P1, ZNF878, CHMP7, MAGED2, KLF6, DOK5, ACTR3, CAVIN1, C8orf48, PRKAR2A, KCTD10, EYA2,
TGIF2-RAB5IF, SH3KBP1, SLC35A4, RNF216, MAP10, CCM2, PRPS1P2, PDE3A, WSB2, RP11-343C2.9, TULP3, DSP, PDPK2P, RAB7B, TUBB3, MED14, ARID1A, TMED6, AADAT, PCYT1A, ANKRD52, BNIP3P17, TMEM214, B3GALT6, SHLD2P3,
ITGA5, UBQLN2, ZFP69B, ATG9A, DLGAP4, GARS1, CTC-359D24.3, TLE3, GNA11, GPT2, GRB10, RP11-281O15.7, KITLG, ELAC1, CALM1, SCFD2, SNRPCP13, UGDH, LRRC8A, AC108463.2, PHGDH, C17orf107, SMURF1, CTCF, FOXP3
